Tirap (toll-interleukin 1 receptor (TIR) domain-containing adaptor protein)
Mus musculus, ChIP-Atlas target genes

Method: ChIP-seq peaks within 1 kb of the transcription start site, averaged over public experiments; at most 1,000 genes are listed

Genes ranked by mean peak score (71):
Atxn7l2 Sspn Denr Oasl1 Pxk Haspin Cflar Rraga Rps19 Arf3 Rnf187 Ppp1r9b Styxl1 Mdh2 Meis2 Psmb2 Myef2 Qrich1 Cdk12 Amdhd2 Spdl1 Nudt1 Mterf1a Prepl Camkmt
Rbm39 Med6 Mapk14 Eif4a3 Rhot1 Mterf1b Dbr1 Rlf Micos10 Map3k7 Psmd5 Taf6 Supt5 Cnpy4 Asmt Cpsf1 Atf2 Zfp607b Wdr77 Atp5pb Smim10l1 Ttc14 Lsm14a Marchf7 Ppp4r3b
Nsun3 Rps7 Stxbp4 Cox11 Nr6a1 Smdt1 Rnf216 Luc7l2 Lamp1 Wipf2 Drc8 Phf12 Gapvd1 Naf1 Kdm3b Mfsd1 Zbtb40 Trmt5 Slc38a6 Banp Hoxd3
